Organism: Escherichia coli K-12
Source: Gene Ontology annotations
Aspect: biological process
Evidence codes: EXP inferred from experiment

Genes annotated directly (2):
- macA (ABC-type tripartite efflux pump membrane fusion protein): acts upstream of or within, EXP PMID:29109272
- macB (ABC-type tripartite efflux pump ATP binding/membrane subunit): acts upstream of or within, EXP PMID:29109272

GO term: polymyxin transport
The directed movement of polymyxin, any of a group of related antibiotics produced by Bacillus polymyxa and active against most Gram-negative bacteria, into, out of or within a cell, or between cells, by means of some agent such as a transporter or pore.
Identifier: GO:0042893
Parent terms: is a lipid transport; is a nitrogen compound transport
